GO term: macrophage migration inhibitory factor receptor complex
Species: Homo sapiens
Database: Gene Ontology annotations
Description: A protein complex that binds macrophage migration inhibitory factor. Comprises CD74 and CD44 cell surface proteins.
Identifier: GO:0035692
Parent terms: is a signaling receptor complex
Aspect: cellular component
Evidence codes: IBA biological aspect of ancestor; IDA direct assay; IEA electronic annotation

Genes annotated directly (2):
- CD44 (CD44 molecule (IN blood group)): part of, IDA PMID:17045821; IBA
- CD74 (CD74 molecule): part of, IDA PMID:17045821; IEA
